Relations of Homo sapiens JKAMP in MSigDB transcription factor motif sets, through Pathway Commons

JKAMP has its expression controlled by IRF1; POU2F1; SP1.